# defecation

Organism: Macaca mulatta
Source: Gene Ontology annotations
Aspect: biological process
Evidence codes: IEA electronic annotation

The expulsion of feces from the rectum.

Genes annotated directly (1):
- MDK (midkine): involved in, IEA

Identifier: GO:0030421
Parent terms: is a excretion; is a digestive system process
